microRNA set: Pja2
Species: Mus musculus
Database: miEAA, NPInter mature

microRNAs (14):
mmu-miR-101b-3p, mmu-miR-1954, mmu-miR-421-3p, mmu-miR-132-3p, mmu-miR-1906, mmu-miR-216a-5p, mmu-miR-495-3p, mmu-miR-467b-3p, mmu-miR-876-3p, mmu-miR-101a-3p, mmu-miR-292a-3p, mmu-miR-505-3p, mmu-miR-467a-3p, mmu-miR-290a-3p
